Organism: Homo sapiens
Source: ChIP-Atlas target genes
Method: ChIP-seq peaks within 1 kb of the transcription start site, averaged over public experiments; at most 1,000 genes are listed

Genes ranked by mean peak score (468):
RGPD2, RGPD1, MTRNR2L8, SCML1, ADARB1, MTRNR2L2, PLXNB2, PCK2, NRL, SRRM3, FAM53C, CDC25C, MTRNR2L9, PPP1R15B, THUMPD2, AIF1L, PCGF3, MRPL40, HIRA, ATXN2L, PPIA, SESN2, GPM6A, TOP3B, ACTB,
RCOR3, SETD5, HEXIM1, TUBA1C, EPC2, DNAJC6, HNRNPA3, MYLIP, H3C15, H3C14, LZTR1, MAT2A, FAM222B, ZNF512B, H2AC19, H2AC18, FUS, H3-3B, C3, SLC38A2, PCBP2, HSP90AB1, SDF2L1, ELP5, CTDNEP1,
C8orf58, MANF, ZNF384, ERBIN, CRTAP, HES3, INTS10, SIRT4, PRDX1, EIF1, ZBTB2, SRSF2, MFSD11, ERFL, TRAPPC9, PIK3C2B, H2BC12, H2AC12, HNRNPF, SUZ12, HMGA1, EEF1A1, ATF4, H2BC21, H2AC21,
H2AC20, DICER1, NPIPB15, MTHFD2, SERPINB9, TUT4, H1-4, DPY19L4, TAF4, RAP1A, CYP4F11, ZNF425, ZNF398, E2F3, TRABD2B, PPM1F, KPNB1, SNX16, OAZ1, H2BC11, H2AC11, SRSF6, MCL1, ATF3, BCL2L2-PABPN1,
BCL2L2, CLIC5, MOCS1, CRKL, KMT2E, H2BC17, H2AC17, FLOT1, ZC3H12A, STMP1, CCNI, TRMT2A, RANBP1, SPATC1L, UBE2S, IQSEC3, SLC39A10, NPIPA7, KLF6, EIF4A1, NBPF1, PAK2, MORF4L1, ID2, H4C11,
GLUL, COMT, WDR74, SRSF10, SP3, SLC35E2B, TIGD5, SLC25A1, RTL10, GNB1L, EEF1D, METTL9, MCM7, AP4M1, BRD3OS, DDIT4, ARHGAP6, SOCS1, ZBTB44, RPL35, ARPC5L, FAM78A, NRF1, TBC1D13, SUB1,
LMBR1, H4C12, BRWD1, HSP90AA1, NFE2L2, AP5S1, AMD1, JUP, HDDC2, TUBB4B, ZNF76, MOB3A, IZUMO4, DDX19B, AARS1, RBM12, CPNE1, THAP7, CFL1, TMSB10, FOSL1, MED15, ZNF787, PLEKHG4, LIN28B,
HERPUD1, EIF2D, SLC1A4, PPP2R5E, DDX3X, XBP1, WDR25, WARS1, NSD1, XPOT, KMT2A, SLC7A5, EMX2, ZNF786, YTHDF2, TOB2, HNRNPDL, ENOPH1, RBMXL1, KYAT3, NUP155, DDX5, ODC1, FAM241B, PCIF1,
C1orf159, UBE2L3, MARCHF7, TESMIN, IMMP2L, ADSS1, FAM3C, EHD2, RCC2, TMEM63B, MRPL14, RHEB, VANGL2, SNX33, PPP2R5C, KPNA2, RIMBP3C, RIMBP3B, BMP1, LAMC1, TSC22D4, RPP25, WDR27, C6orf120, STX18,
SMAD2, POTEE, FTH1, ASNS, BSPH1, GFI1B, NOTCH2, MKNK2, MATR3, TTC36, TMEM25, DCXR, SLC25A6, BAZ1B, NFIC, VSTM2L, HPCA, GAPDH, ANXA2, TLK1, NPIPA3, NPIPA2, KAT6B, SLX9, CEBPB,
IMPDH1, DDX39A, JPT2, SPDYE14, SPDYE10, PRICKLE4, MTRNR2L10, GEMIN7, FRS3, C6orf136, ADPGK, LRCH4, FBXO24, ZCWPW1, NECAB2, MEPCE, WDR4, SSH2, EFCAB5, MAN2C1, ZBTB4, YPEL1, POLR2A, SLC38A8, EIF3J,
BCR, SNX32, RPLP2, TTC4, TEAD3, EXOC2, E2F6, AURKAIP1, UBC, RCSD1, MAPKAPK3, HDGF, COIL, IBA57, ACOT7, MRPL21, IGHMBP2, RIN2, HIP1, DNAJB2, TJP3, ARHGAP35, ZZZ3, DNPH1, ZC3H6,
TYR, SUPT3H, EHD1, DRC8, UFSP1, ATAD3A, SPTAN1, GTF2A1, GAL, GADD45GIP1, UBR2, SLC35E2A, MAF1, CUL9, ZNF274, PALS2, MACROD1, TUBB, RAB3D, POU2F2, NFAT5, NDUFS7, MAD1L1, SMG1, RPS2,
ERICH6, USP34, TRIB3, RPS8, PRKD3, UBE2I, SURF2, SURF1, SLC20A1, POTEF, ZNF341, YWHAG, FAM86B1, ZFAND5, ZBTB17, P4HB, CZIB, PHF23, HSPA5, LSR, NPM1, UBE2D3, PANK4, TRIM62, SCARB1,
ADPRS, VASN, THOC3, RRM2, FBXW2, EDC4, CPLX1, NUP214, CALR, VPS28, TFDP2, KIF2A, RABGAP1L, NET1, CCNT2, NUB1, KCTD15, NUTF2, N4BP2, LDHA, CENPT, NPIPA1, NCAPH, MARCHF6, EIF4G2,
CENPS-CORT, CENPS, SEPTIN5, RHOT2, NSFL1C, AKT2, ACYP2, TFRC, RBSN, RAB36, CEP135, XYLB, SNAP29, PI4KA, NOTCH2NLA, CSRNP2, STRAP, SOCS3, CIZ1, ZNF74, ZC3H4, SEC16A, FSCN1, CBX4, C9orf163,
APRT, FAM174C, LOC100132202, CPSF1, SERPINA3, SLC12A7, PI16, METRNL, MESP2, DCBLD2, HAPSTR1, C12orf57, USP14, TMEM222, PPP1CC, LENG9, JUNB, HIC2, ZNF84, TPI1, CHPF2, ZNF641, SFPQ, AGPAT1, ARID2,
SHLD2, SDHAF2, GLUD1, CPSF7, B3GALT4, TEX19, HNRNPAB, HLCS, DHX9, RILP, ASH1L, STMN1, SRCAP, PHOSPHO1, MAZ, LOC730183, YBX1, NPIPA5, DNAJA1, APTX, H2AX, BRD2, LATS1, PDCD6, NELFA,
LRRC42, IFT25, FN1, CCSAP, BCL7B, TMEM18, CPLX2, PKN3, PEX3, ADAT2, WDR18, DOHH, DDX6, AHCTF1, TSLIG3C, CDH24, ANXA11, QSER1

Factor: PCBP2 (poly(rC) binding protein 2)
